GO term: positive regulation of somatic stem cell division
Species: Rattus norvegicus
Database: Gene Ontology annotations
Description: Any process that activates or increases the frequency, rate or extent of somatic stem cell division.
Identifier: GO:1904677
Synonyms: positive regulation of somatic stem cell renewal; up regulation of somatic stem cell division; up regulation of somatic stem cell renewal; up-regulation of somatic stem cell division; up-regulation of somatic stem cell renewal; upregulation of somatic stem cell division
Parent terms: is a positive regulation of cell division; is a regulation of somatic stem cell division
Regulates: positively regulates somatic stem cell division
Aspect: biological process
Evidence codes: ISO sequence orthology

Genes annotated directly (1):
- Lbh (LBH regulator of WNT signaling pathway): involved in, ISO
